Organism: Homo sapiens
Source: Enrichr library DSigDB
Set type: genes related to a drug: targets, kinase assay hits, perturbation signatures and literature links
Resource: http://tanlab.ucdenver.edu/DSigDB/DSigDBv1.0/

Genes (108):
PPARD, TDP1, PR@, PLXNA3, KDM4E, AURKB, HEBP1, RNASEH2A, KIT, VEGFA, RGS12, H2AX, ATP8A2, POLK, EREG, ATM, CYCS, SLC7A1, CSF3, HFM1, THM, TOP1, STK33, CYP1A2, CBR3,
ABCA1, ROS1, CASP3, CASP9, ABCG2, AKR1B1, PRDX2, BLM, CASP8, AR, TRAF3, KRT5, ACE, CDT1, POLD4, ASRGL1, NSG1, ATP1B1, STXBP1, HTT, EHMT2, MPO, CD4, CBFB, EFS,
AGT, TP53, TENM1, CD34, MFGE8, TNFRSF10B, PML, EGF, HDAC6, ELF3, ALB, RECQL, THRB, GPX1, BCL2L1, RARA, NPM1, MCL1, DDR2, BRCA1, USP1, PTEN, SH3PXD2A, PGR, NR1H4,
PGP, GMPS, EGFR, ESR1, LDHA, VDR, PRAM1, MMP2, MAPT, BCL2, IL6, CBR1, F3, EPHB2, RHO, HNF1B, MAPK3, CYP19A1, RUNX1, GNAI1, APEX1, NR3C1, CEBPZ, NR4A1, DECR1,
CD8A, TOP2A, ERBB2, PPARG, WLS, PARP2, CPEB1, HBB

Gene set: daunorubicin BOSS
